DGIdb Drug Targets 2026
Organism: Homo sapiens
Source: Harmonizome
Sets of proteins targeted by drugs by data aggregation

PGR, AR (GESTODENE)
ANO1, CFTR (CROFELEMER)
ABCC2, ABCC3, ABCC1 (EMTRICITABINE)
BDKRB2 (WIN 64338)
BCL2L1, BCL2 (LISAFTOCLAX)
AR (HEXACONAZOLE; A racemate comprising equimolar amounts of (R)- and (S)-hexaconazole. An agricultural fungicide introduced in the 1980s, it is not approved for use within the European Union. (Chemical Entities of Biological Interest Ontology, CHEBI_81766))
PPARD, APEX1 (ASCORBYL PALMITATE)
GSR, AR (GLUTATHIONE DISULFIDE; A glutathione derivative that has formula C20H32N6O12S2. (Chemical Entities of Biological Interest Ontology, CHEBI_17858))
BCL2, TUBB1 (TESETAXEL)
AR (BENORILATE)
ADORA2A (SONEDENOSON)
ANGPT2 (CVX-241)
ASIC3 (APETX2)
SERPINA6, ESRRA, ANXA1, NR3C1, NFE2L2 (RIMEXOLONE)
ADORA1, ADORA3, ADORA2A (PENECA)
BCR, ABL1 (BOSUTINIB MONOHYDRATE)
ADORA2B, ADORA3, ADORA2A (PSB36)
THBS1, AHR (METHYLCELLULOSE)
G6PD, NFE2L2, AR (NITROFURAZONE)
C1S (SUTIMLIMAB)
AR (PF0998425)
ADRB2, ADRB1 (CLENBUTEROL)
AHR, CXCL8, IDH1, NFE2L2, AR (QUESTIOMYCIN B)
POLA1, POLB (DIGALLIC ACID; A gallate ester that has formula C14H10O9. (Chemical Entities of Biological Interest Ontology, CHEBI_30814))
APEX1 (PERSEITOL)
ASRGL1 (ERYASPASE)
ADRB1, ADRB2, ADRB3 (BUPRANOLOL)
ADORA2B (ISAM-140)
BCR, ABL1 (ASCIMINIB HYDROCHLORIDE)
SLC12A7, SLC12A6, SLC12A4, SLC12A5 (DIOA)
